# PMC9538974-JCB 202111137 TableS3.xlsx-AD16 EX527 Down Genes GO BP-Unnamed 99

Organism: Homo sapiens
Source: Enrichr library Rummagene signatures
Set type: gene sets mined from supplementary tables of open-access papers
Resource: https://rummagene.com/

Labelled down (17):
- AAMP (angio associated migratory cell protein)
- ALPL (alkaline phosphatase, biomineralization associated)
- ALX4 (ALX homeobox 4)
- BCKDHB (branched chain keto acid dehydrogenase E1 subunit beta)
- CTSC (cathepsin C)
- DIO3 (iodothyronine deiodinase 3)
- EPB41L4B (erythrocyte membrane protein band 4.1 like 4B)
- GPD1L (glycerol-3-phosphate dehydrogenase 1 like)
- ITIH1 (inter-alpha-trypsin inhibitor heavy chain 1)
- JUNB (JunB proto-oncogene, AP-1 transcription factor subunit)
- KREMEN1 (kringle containing transmembrane protein 1)
- NFATC2 (nuclear factor of activated T cells 2)
- PIK3IP1 (phosphoinositide-3-kinase interacting protein 1)
- S1PR1 (sphingosine-1-phosphate receptor 1)
- SDHD (succinate dehydrogenase complex subunit D)
- TCTN1 (tectonic family member 1)
- TWIST2 (twist family bHLH transcription factor 2)

Study: PMC9538974
